Poly-N-acetyl glucosamine (PNAG)
Therapeutic Target Database, clinical trial target



Drugs by highest clinical status
Phase 2: SAR279356 (modulator)
